# Prostate_Biancolella07_11genes

Organism: Homo sapiens
Source: GeneSigDB
Tissue: Prostate
Study organism: Human
Platform: Custom cDNA Array
Source paper: PMID 17636412, table11

Table 1 Genes differentially expressed in LNCaP treated with Dutasteride

Genes (11):
AR CCND1 CYP11B2 DHCR24 ERBB2 HSD17B1 HSD17B3 KLK2 KLK3 SOS1 VCAM1
